GO term: L-valine transmembrane transporter activity
Species: Sus scrofa
Database: Gene Ontology annotations
Description: Enables the transfer of L-valine from one side of a membrane to the other. L-valine is 2-amino-3-methylbutanoic acid.
Identifier: GO:0005304
Parent terms: is a neutral L-amino acid transmembrane transporter activity; is a L-amino acid transmembrane transporter activity; is a branched-chain amino acid transmembrane transporter activity
Aspect: molecular function
Evidence codes: IEA electronic annotation

Genes annotated directly (1):
- SLC43A1 (solute carrier family 43 member 1): enables, IEA
